# lesion of sciatic nerve

Organism: Danio rerio
Source: Alliance of Genome Resources disease annotations
Evidence codes: IEA electronic annotation

Associated genes (6):
- bag1 (BAG cochaperone 1): marker via orthology, IEA based on Bag1 (Rno)
- cahz (carbonic anhydrase): marker via orthology, IEA based on Ca3 (Rno)
- rgs3a (regulator of G protein signaling 3a): marker via orthology, IEA based on Rgs3 (Rno)
- rgs4 (regulator of G protein signaling 4): marker via orthology, IEA based on Rgs4 (Rno)
- sox2 (SRY-box transcription factor 2): marker via orthology, IEA based on Sox2 (Rno)
- src (SRC proto-oncogene, non-receptor tyrosine kinase): marker via orthology, IEA based on Src (Rno)

Further genes annotated to more specific terms (159):
pdgfrb gdnfa nefmb cyp17a2 gfra3 mmp9 kcnj11 c3a.1 neflb hrh3 ngfrb pmp22a pcsk5b cacna1ha crcp nos1apa cacna1da ptafr myhz1.1l mc4r tlr4ba amigo3 il10 nlgn2a bdkrb2
rangap1a cyp11a1.2 lrp1aa nlgn2b myhz1.3 plaub myhz1.1 apoa1a jam3a scn5lab c3a.4 si:dkey-63b1.1 apoea si:ch73-208g10.1 zgc:172053 pdgfra tnfrsf1a elavl4 kcnc4 ptn si:ch211-125e6.14 nts ccl35.1 rpsa cers2b
hmgb1b nf1a si:ch211-125e6.12 lrp1ab dbn1 caspa il1fma oprl1 sigmar1 myhz2 ranbp1 gdnfb rchy1 capn2l si:ch211-125e6.5 nlgn3a il1b si:dkey-241l7.2 slc17a8 slc17a7b snw1 casp3a fubp1 jak1 grin1a
abcc8b crhb creb1a pcna nfkbiab nefla hmox1a cyp17a1 cnr2 capn1 hsd3b2 pmp22b pcsk5a apoeb caspbl cav1 jam3b ccl38.1 casp8 si:ch211-125e6.11 cers2a bdnf hgfa ccl38.6 si:dkey-241l7.4
sod1 kars1 ccl35.2 tnfrsf1b gpx3 hgfb grin2ba gsk3ba fgfr1a nmnat1 gc abcc9 ran cacna1hb apoa1b map2 casp7 kcnj8 cyp11a1.1 myhc4 icam3 creb1b si:dkey-241l7.3 il6 jun
serpinf1 si:ch211-125e6.13 gfra1b hmgb1a fas si:dkey-241l7.6 cat ppargc1a agt mtor casp3b capn2a serpine1 gfra1a slc17a7a lectin rangap1b plaua myhz1.2 myhb grin2bb bloc1s2 mag qars1 trpv1
capn2b cdkn1bb caspb il6r tnfa fgfr1b fto si:dkey-241l7.5 c3a.2

Identifier: DOID:12528
Synonyms: sciatic nerve lesion; sciatic nerve lesions
Parent terms: is a mononeuritis of lower limb
Child terms with annotated genes: sciatic neuropathy (159)
